# triacylglycerol biosynthesis

Organism: Homo sapiens
Source: Harmonizome dataset HumanCyc Pathways
Set type: pathway
Association: protein-pathway associations from curated pathways
Measurement: association by literature curation

The chemical reactions and pathways resulting in the formation of a triglyceride, any triester of glycerol. (Gene Ontology, GO_0019432)

Genes (27):
ABHD5 AGPAT1 AGPAT2 AGPAT3 AGPAT4 AGPAT5 DGAT1 DGAT2 GPAM GPAT2 GPAT3 GPAT4 LCLAT1 LPCAT3 LPCAT4 MBOAT1 MBOAT2 MBOAT7 MOGAT1 MOGAT3 PLPP1 PLPP2 PLPP3 PLPP4 PLPPR2
PLPPR3 PLPPR4

Link: http://humancyc.org/HUMAN/NEW-IMAGE?type=PATHWAY&object=TRIGLSYN-PWY
